# histone catabolic process

Organism: Saccharomyces cerevisiae S288C
Source: Gene Ontology annotations
Aspect: biological process
Evidence codes: IBA biological aspect of ancestor; IMP mutant phenotype

The chemical reactions and pathways resulting in the breakdown of a histone protein by individual cells.

Genes annotated directly (5):
- HEL1 (E3 ubiquitin-protein ligase HEL1): involved in, IMP PMID:22570702
- HEL2 (E3 ubiquitin-protein ligase HEL2): involved in, IMP PMID:22570702
- PEP5 (tethering complex subunit PEP5): involved in, IMP PMID:22570702
- SNT2 (DNA-binding E3 ubiquitin-protein ligase SNT2): involved in, IMP PMID:22570702; IBA
- WSS1 (metalloendopeptidase WSS1): involved in, IMP PMID:32130911

Identifier: GO:0036205
Synonyms: histone protein catabolic process
Parent terms: is a protein catabolic process
